miR-25-3p/32-5p/92-3p/363-3p/367-3p
Mus musculus, TargetScan Mouse

Method: predicted from conserved seed matches in 3' UTRs; 8mer sites are usually the strongest, then 7mer-m8 and 7mer-A1

Predicted targets whose best site is 7mer-1a (288):
Abcf2, Abhd13, Adgra2, Adgrb3, Ado, Aff4, Aggf1, Ago2, Ahcyl1, AI593442, Akap10, Alpk3, Alx4, Angptl2, Ankrd13c, Ano8, Ap5m1, Aqp2, Arf1, Ark2n, Arpc2, Asxl2, Atf6, Atg14, Atosa,
Atxn1l, Azin1, B3galt2, Bach1, Bcl9, Bhlhe41, Bicral, Bltp3a, Bmp2k, Bmp7, Cacna1c, Cacna1h, Cald1, Calm3, Caln1, Ccdc171, Ccdc71l, Cdc42bpa, Cdk6, Cend1, Cep350, Cfl2, Chd9, Chsy3, Cilk1,
Cirsr, Clec16a, Clip4, Cnot2, Cnst, Cops2, Cpeb1, Cplx1, Crem, Csmd1, Ctnnbip1, Cttnbp2, Cul3, Cyp2s1, Daam1, Dag1, Dcaf8, Dcc, Dclk2, Dcx, Ddx46, Desi1, Dpp8, Dtx2, Dusp1,
Dusp4, Dusp5, Dusp6, Ebag9, Eif4g2, Eif5b, Elfn2, En2, Epc2, Epha8, Eps8, Erbin, Esrrg, Ezh2, Fam76b, Fam81a, Fbn2, Fbxo28, Fbxo33, Fhip1b, Fhl3, Fkbp1a, Fli1, Foxn3, Foxp1,
Fryl, Fundc1, Gclm, Git2, Glce, Gnpda2, Golga3, Golga7, Gpatch8, Gpr158, Gpr85, Grhl2, Gria1, Gria4, Grid2, Grip2, Grk5, Grm2, H3f3b, Hecw1, Hif1a, Hmga2, Hnrnpu, Hoxa3, Hoxa9,
Hoxc4, Hoxc8, Hoxd10, Ing2, Ing5, Insyn2b, Irs2, Jade1, Jade2, Kcnd2, Kcnj3, Kcnk3, Klf12, Klf3, Klhl3, Kmt2e, Krt1, Krtap19-5, Lats1, Lcor, Ldlrad4, Lin28a, Lonrf3, Lratd1, Lrrc20,
Lrrc4, Lrrc4c, Map3k20, Marchf3, Mboat2, Mgll, Micall1, Mitf, Mmp16, Mta3, Mtdh, Mtf2, Naa15, Nacc2, Nav3, Ncoa1, Ncoa3, Nefh, Negr1, Nfic, Nfyc, Nherf2, Nhlh2, Nipbl, Nol7,
Notch1, Npc1, Nsf, Nucks1, Nudcd3, Nutf2, Orc4, Oser1, Otud7a, Oxsr1, Paip1, Pank3, Pard3, Parp8, Pcdh9, Pcyt1b, Pepd, Pex3, Pfkfb4, Phf3, Phldb2, Pip4k2c, Pmepa1, Ppip5k2, Ppp1r9a,
Prdm16, Prkab2, Prkar2b, Prox1, Ptchd4, Ptpn14, Pus7, Pwwp2a, Qki, Rab11fip2, Ranbp9, Rap1a, Rbfox2, Rbm27, Rbpj, Rfx7, Rimbp2, Rnf157, Ro60, Rps12, Rps6kb1, Ryr3, Sar1b, Satb2, Sbk1,
Sbno1, Sema3a, Serpinf1, Sestd1, Setd1b, Sgcd, Sgk1, Sgms2, Slc12a2, Slc1a1, Slc45a3, Slc45a4, Slc6a1, Slco3a1, Smarca5, Smurf1, Snap91, Sort1, Sp1, Sphk2, Srpk2, Ssbp2, Ssbp3, St13, Stag2,
Strn, Styx, Styx-ps, Swt1, Syt2, Tbc1d12, Tbc1d19, Tbx3, Tcf4, Tfap2a, Tmcc1, Tnrc6b, Top1, Tpbgl, Tpcn1, Trip12, Trpm3, Tssk6, Ttc14, Ttc28, Twist1, Unc79, Upf2, Usf2, Vwa5b2,
Wwc1, Zbtb18, Zbtb34, Zbtb46, Zdhhc21, Zdhhc3, Zfp148, Zfp385b, Zfp521, Zfp652, Zfp654, Zfp804a, Zfpm2

Predicted targets whose best site is 7mer-m8 (247):
Cracd, Oaz3, Nrf1, Cdk16, Pdhb, Tfdp2, Lrrc8b, Hivep1, Herpud2, Skor1, Gabra3, Dpp10, Plcxd2, Nfib, Tead1, Hycc2, Trak2, Nsmaf, Gm9881, Hoxc11, Entpd4b, Cnnm4, Slc25a51, Prc1, Zeb2,
Astn1, Sdc2, Ptprk, Sesn3, Lin28b, Prdm13, Arhgap29, Prkaa2, Med29, Hand2, Creb3l2, B230219D22Rik, Ext1, Zbtb40, Fubp1, Nsmf, Cxxc5, Nrg1, Kif3b, Socs5, Fry, Pcsk9, Wdfy3, Gpm6a, Plekha6,
Gemin4, Rprd2, Ak3, Stk39, Insyn2a, Rassf2, Rbpms2, Csmd3, Traf3, Tent4b, Aida, Myo18a, Foxg1, Mdm4, Fnbp4, Dcbld1, Nptn, Wrnip1, Scube3, E2f3, Fst, Yipf4, Has2, Tor1aip2, Dtnbp1,
Snx25, Ndufaf7, Pitpnc1, Gan, Peak1, Macir, Myh9, Smad6, S1pr1, Lmo2, Insig1, Zcchc2, Cdca7l, Rps6ka4, Gria3, Hnf1b, Pafah1b1, Zdhhc5, Nr4a3, Cdkn1c, Robo2, Mier3, N4bp2, Kif5b, Scn3a,
Prkce, Tecpr2, Nckap5, Gpr21, Lin54, Panx1, Cntn1, Slc17a6, Lbx1, Dock11, Fcho2, Kcnk10, Hhip, Slc41a1, Smad7, Casz1, Iqgap2, Robo1, Marchf1, Trhde, 1810055G02Rik, Stard13, Ptpre, Sdc3, Wnt5a,
Lpp, Med13, Gnaq, Cacna2d1, Glyr1, Klhl18, Zfc3h1, Mtmr7, Akap1, Lurap1l, Coro2a, Gpr173, Chrm2, Opcml, Mosmo, Dnaaf9, Efr3a, Hmx3, Rpp38, Dab2ip, Etfrf1, Sertad2, Morc3, Tub, Zfhx4,
Hoxb8, Has3, Pik3ap1, Lrch1, Bsn, Qser1, Nfia, Npnt, Marchf8, Nufip2, Prkar1a, Jmy, Klhl14, Neurl1b, Rev3l, Pik3r3, Rfx1, Slc25a36, Anp32e, Myt1l, Dpy30, Ccne2, Zfhx3, Slitrk5, Nkx2-4,
Cask, Ccnl2, Itpripl2, Fam110b, Zfp597, Lyl1, Rap1b, Npas3, Mark1, Aatk, Fasl, BC005537, Slc32a1, Esco1, Vps54, Zc3h12b, Brms1l, Atxn7, Hand1, Cep41, Gap43, Snx30, Ppm1h, Ski, Gata6,
Setd5, Bend7, Ksr2, Nfix, Gm20604, Rnf44, Nova1, Adm, Cd2ap, Rcor1, Creb1, Trio, Rbl2, Myo10, Xpnpep3, Cdh10, G3bp2, Eloa, Eomes, Foxp2, Dcp1a, Pikfyve, Nsg1, Adam10, Sun1,
Dock4, Zfp711, Armc1, Slc38a2, Cand1, Tmem87a, Nomo1, Gtf2a1, Egr2, Ankib1, Erc2, Chst7, Sobp, Pax9, Jarid2, 4632433K11Rik, Spopl, Gca, Phtf2, Kmt5b, Col12a1, Cebpa

Predicted targets whose best site is 8mer (319):
Aars1, Adam19, Adam23, Adamtsl1, Adamtsl3, Adcy3, Adrb1, Ago3, AK157302, Ankrd44, Appl1, Arhgef17, Arid1b, Arl5b, Arrdc3, Arrdc4, Atp2a2, Atp7a, Atp8b1, Atrx, Atxn1, Atxn3, Avl9, Bahcc1, Baz2b,
Bcat2, Bcl11b, Bcl2l11, Bgn, Bltp1, Bmpr2, Braf, Bsdc1, Btg2, Cacna1i, Cadm2, Cbfa2t3, Cbln4, Ccdc186, Ccnc, Ccnjl, Cd200r1, Cd69, Chka, Chmp7, Cic, Cldn11, Cnep1r1, Cog3, Col1a2,
Col27a1, Col5a1, Cpeb2, Cpeb3, Cpeb4, Cux1, Cyp2d22, D16Ertd472e, Dcaf6, Ddi2, Ddx3x, Ddx3y, Dennd1b, Dennd4b, Dkk3, Dlgap2, Dmxl1, Dnajb12, Dnajb9, Dnajc30, Dnajc4, Dock5, Dock9, Drgx, Dsc2,
Dscaml1, Dus2, Dusp10, Dynlt3, Dyrk2, Edem1, Elk4, Elovl4, Epg5, Ergic2, Evi5, Evx2, Exoc5, Fam135a, Fam20c, Fam228a, Farp1, Fbn1, Fbxw7, Fhip2a, Fmn2, Fmr1, Fndc3b, Fnip1, Fnip2,
Fosl2, Foxn2, Fxr1, Fzd10, Gata2, Gatad2b, Gdf11, Gfpt2, Gid4, Glra1, Golga1, Golga4, Gpbp1l1, Gpc6, Gpr137c, Gpr180, Gramd1b, Gramd2b, Greb1l, Grhl1, Gsta5, Gxylt1, Hcn2, Herc2, Hipk3,
Hoxd11, Hps6, I830077J02Rik, Ibsp, Ibtk, Ikzf2, Ikzf4, Isca1, Itga5, Itga6, Itga8, Itgav, Itpr1, Itprid2, Josd1, Kalrn, Kat2b, Kcna1, Kcna2, Kcnc4, Kcnh7, Klf2, Klf4, Klhdc10, Klhl11,
Klhl15, Klhl29, Lats2, Lhfpl2, Lmbr1l, Lpin1, Lrrc8d, Luzp1, Lyst, Man2a1, Man2c1, Map1b, Map2k4, Mapk8, Mast4, Mef2d, Mfhas1, Mia3, Mpp1, Mtf1, Mycbp2, Mylip, Myo1b, Myo5a, Necap1,
Nectin1, Nefl, Nefm, Nexmif, Nfatc2ip, Nkx2-3, Nlk, Nol4l, Nox4, Osbpl8, Otud3, Otud4, P3h3, Pax3, Pcdh1, Pcdh11x, Pcdh7, Pcgf3, Pcmtd1, Pde10a, Pds5b, Pdzd2, Pdzd8, Per2, Pgam1,
Phlpp2, Pias4, Pik3ca, Pik3cb, Pip5k1c, Pitpna, Pitpnm2, Pkdcc, Plekha1, Plekhm1, Pnisr, Polk, Polr3g, Pp2d1, Ppargc1b, Ppcs, Ppp1r12a, Ppp1r12c, Ppp1r37, Prob1, Prrc2b, Psd3, Psd4, Ptar1, Pten,
Ptger4, Ptprd, Ptprg, Ptpro, Purg, Rab14, Rab23, Rab30, Rab3c, Rab8b, Rad21, Rassf3, Rbm15b, Rbm47, Rest, Rgs17, Rhpn2, Ric1, Rnf141, Rnf38, Rnf4, Rora, Rpl15, Rsbn1, Rsc1a1,
Runx1t1, Sdk1, Sec31b, Sertad3, Sfmbt2, Sfxn1, Sgk3, Sgpp1, Sh3pxd2a, Sik1, Sim2, Slc12a5, Slc24a3, Slc25a32, Slc31a2, Slc9a1, Slc9a7, Slx4, Snapc1, Snn, Snx13, Socs6, Sorl1, Sox11, Sox4,
Spryd4, Srpra, St6gal2, Strn3, Stx17, Syndig1, Synj1, Tacc2, Tafa1, Tagap, Tagap1, Tbl1xr1, Tbx20, Tcf21, Tef, Tenm1, Tent4a, Tet2, Tgif1, Tmem184b, Tmem229a, Tnpo1, Tob1, Tob2, Tram2,
Trim36, Tsc1, Ttc9, Tulp4, Uba5, Ubash3b, Ube2w, Ube2z, Ugp2, Usp28, Usp36, Uxs1, Wasl, Wwp2, Xylt2, Zbtb20, Zfp512b, Zfp827, Zfyve21
